3-alpha,20-alpha-Dihydroxy-5-beta-pregnane 3-glucuronide
Homo sapiens, Harmonizome dataset HMDB Metabolites of Enzymes

Link: http://www.hmdb.ca/metabolites/HMDB10352
Set type: metabolite
Association: protein-metabolite associations by manual literature curation
Measurement: association by literature curation

Genes (18):
- UGT2B7 (UDP glucuronosyltransferase family 2 member B7)
- UGT2B4 (UDP glucuronosyltransferase family 2 member B4)
- UGT1A4 (UDP glucuronosyltransferase family 1 member A4)
- UGT1A9 (UDP glucuronosyltransferase family 1 member A9)
- UGT2A3 (UDP glucuronosyltransferase family 2 member A3)
- UGT1A6 (UDP glucuronosyltransferase family 1 member A6)
- UGT1A10 (UDP glucuronosyltransferase family 1 member A10)
- GUSB (glucuronidase beta)
- UGT2B17 (UDP glucuronosyltransferase family 2 member B17)
- UGT1A1 (UDP glucuronosyltransferase family 1 member A1)
- UGT1A3 (UDP glucuronosyltransferase family 1 member A3)
- UGT2B11 (UDP glucuronosyltransferase family 2 member B11)
- UGT2B28 (UDP glucuronosyltransferase family 2 member B28)
- UGT1A5 (UDP glucuronosyltransferase family 1 member A5)
- UGT2A1 (UDP glucuronosyltransferase family 2 member A1 complex locus)
- UGT1A7 (UDP glucuronosyltransferase family 1 member A7)
- UGT1A8 (UDP glucuronosyltransferase family 1 member A8)
- UGT2B15 (UDP glucuronosyltransferase family 2 member B15)
